Organism: Mus musculus
Source: miEAA, GO Annotations indirect mature

microRNAs (8):
- mmu-miR-122-5p
- mmu-miR-15a-5p
- mmu-miR-320-3p
- mmu-miR-324-3p
- mmu-miR-340-5p
- mmu-miR-34b-5p
- mmu-miR-9-5p
- mmu-miR-96-5p

microRNA set: xenobiotic catabolic process (GO:0042178)
